Organism: Homo sapiens
Source: Harmonizome dataset HMDB Metabolites of Enzymes
Set type: metabolite
Association: protein-metabolite associations by manual literature curation
Measurement: association by literature curation

Genes (34):
PNPLA4 APOE CES1 SLC27A1 DGAT2 APOC3 MOGAT1 LPL LIPA APOA4 CPT2 MOGAT2 PLB1 CPT1B PNLIPRP2 PNPLA3 APOA1 LIPF LIPE LIPG MOGAT3 APOA5 P4HB CPT1A DGAT1
PNLIP MTTP CETP APOB CEL CD36 MGLL LIPC PNLIPRP1

Gene set: TG(22:4(7Z,10Z,13Z,16Z)/18:0/20:5(5Z,8Z,11Z,14Z,17Z))
Link: http://www.hmdb.ca/metabolites/HMDB54672
